Organism: Homo sapiens
Source: Harmonizome dataset GeneSigDB Published Gene Signatures
Set type: PubMedID
Association: gene-PubMedID associations by PubMedID of publication reporting gene signature
Measurement: association by data aggregation

Genes (19):
PIK3CG PPP1R3C STK25 DMPK GRK2 PDPK1 MVK GRK6 STK38 LIMK2 MAPK10 PPP2R2A GSK3A PAK5 PHACTR1 PIK3R1 STRADA LAMTOR3 FASTK

Gene set: 18722011-SuppTable2o
Study: PMID:18722011
Link: http://genesigdb.org/genesigdb/signaturedetail.jsp?signatureId=18722011-SuppTable2o
